Organism: Homo sapiens
Source: ChEA3, Enrichr query co-occurrence library
Content: the 300 genes that most often appear with the factor in gene lists submitted for enrichment analysis

Co-occurring genes (299):
NCOA3, ATF3, RGS18, FMO4, EGR1, HHAT, AURKB, FOS, SERPINB8, CPA4, DDR2, COLEC11, JUN, BTG2, PLPPR3, CHD6, BHLHE40, VSIG2, CXCL10, PTGS2, PTP4A3, HOOK2, HECA, TXNIP, TINAGL1,
MELTF, NR4A2, SLC7A11, SFT2D2, EGR2, LRIG1, HLX, CACNA1A, CXXC1, LGALS12, STAT4, RGS2, BCL6, ATP2B4, KLF4, ARID5B, HMOX1, NELL2, BATF3, GDF15, SGK1, CDH19, PLA2G4A, POPDC1, CXCR4,
DLEC1, BCL11A, DUSP5, JUNB, TGFB2, PRDM1, CEBPD, DNPEP, DDIT4, PBX1, CD82, RORA, IFIT3, SMIM29, NIBAN1, FGFR1, EFNA2, ESRRG, IL1R2, RXRG, PRNP, LPAR1, ISG20, IVNS1ABP, CD44,
SGK3, SERPINE2, RCSD1, THBS1, TNFAIP3, GPR161, ARID5A, GFI1, HMCN1, LOXL2, MAFB, CADPS2, MYB, E2F2, NPPC, GATA3, CCL2, STAT1, ATP1B1, PCDHB16, FANCA, PTPRC, DUSP10, BMF, ETV5,
RABGAP1L, IGFBP5, NFATC2, ARL4C, FN1, NCF2, IFI44, ADM, NDRG1, ASPM, RGS1, CEBPB, PLPP3, ID3, KLF6, FOXC1, RUNX2, CDKN1A, LAMB3, SELL, PRKCSH, FOXO1, PXDN, IRF7, RUNX1,
TNFSF4, NR5A1, IL1B, MAP3K8, IL1R1, TNS1, AIM2, GLUL, ELF3, SLC45A3, CENPF, IL18R1, CFH, PRRX1, MSC, HOOK1, RUNX3, DUSP6, NPAS2, SLC40A1, SP110, MRTFA, GEM, NAPSA, CCN2,
RGL1, OLFML2B, EPHX1, PPFIA4, BCL2, TRAF1, ID1, FOSL2, CREB5, BMAL1, KLF2, IKBKE, CYP21A2, FYN, ID2, KIF26B, NABP1, MR1, NR4A3, MAF, ESR1, PLAGL1, EFNA5, RGS16, DUSP12,
TCF7L2, PDPK1, NR5A2, KIF21B, FOXP1, GADD45A, IRF9, GADD45B, MYBL1, FZD7, FOSB, IRS2, IL15, ANXA1, ACTA2, PLXNA2, LAMC2, SLAMF7, TLR5, DPP4, GBP2, PDE4B, IRF1, MYC, GLI2,
VCAM1, TSC22D3, VEGFA, PROX1, LIF, GATD3, DOCK10, DST, AFF3, JAG1, VDR, SOX5, SLC7A5, DPYSL2, NFIL3, MAFF, ITM2C, SYT2, DUSP29, EMP1, SORL1, MEF2C, NFE2, CFLAR, SMAD3,
SOX9, CELSR1, SOX13, LMO2, ABTB2, MITF, IRF8, METAP2, CNIH3, KCNMB3, OSER1, FOSL1, CREG1, FMOD, EXO1, CHAC1, S1PR1, IL6, ETS1, TRPS1, IFIT2, NR4A1, SEMA4D, GSN, LGR6,
LEF1, NFIA, PAX7, PLAUR, NUPR1, SOX4, IL7R, PMAIP1, CTDSP2, NUF2, ITPKB, LHX4, COL24A1, SLC6A9, CHEK2, CSTB, B3GNT2, TGFBI, SERPINE1, CDK18, TNN, KYNU, CTSK, MLF2, KCNN4,
SLURP1, IER5, SQOR, DUSP2, CCN1, CCL5, KCNMA1, EGR3, F5, PIGU, SNAI1, MXD1, DDIT3, NR1D1, RGS9BP, CD83, IFIT1, OAS1, RASSF5, KIF14, EN1, TRIB3, MTMR11, CNTN1

Transcription factor: TBX19 (T-box transcription factor 19)
